Organism: Rattus norvegicus
Source: miEAA, GO Annotations indirect mature

microRNAs (28):
- rno-let-7b-5p
- rno-miR-181a-5p
- rno-miR-133a-5p
- rno-miR-98-5p
- rno-miR-27a-5p
- rno-miR-34a-5p
- rno-miR-199a-5p
- rno-miR-139-5p
- rno-miR-200b-5p
- rno-miR-200c-5p
- rno-miR-212-3p
- rno-miR-200a-5p
- rno-miR-18a-5p
- rno-miR-181c-5p
- rno-miR-320-3p
- rno-let-7a-5p
- rno-miR-338-3p
- rno-miR-1-3p
- rno-miR-190a-5p
- rno-miR-485-5p
- rno-miR-132-3p
- rno-let-7e-5p
- rno-miR-27a-3p
- rno-miR-290
- rno-miR-382-5p
- rno-miR-27b-3p
- rno-miR-204-5p
- rno-miR-335

microRNA set: cellular response to platelet-derived growth factor stimulus (GO:0036120)
